Signature: Breast_Balogh06_23genes_known
Species: Homo sapiens
Database: GeneSigDB
Description: Table IV. Genes differentially expressed in the stroma of the breast of nulliparous and parous women. (Known genes)
Tissue: Breast
Study organism: Human
Platform: Custom cDNA Array
Source paper: PMID 16391795, Table41

Genes (17):
THY1 NOS1AP PPM1G NFIX ZFR APBB2 CCT6B RGS3 AP1M2 CDK5RAP3 EDDM3B JUNB KLK11 CLCN3 CDK14 SLC9A7 UMPS
